microRNA set: Mdga1
Species: Mus musculus
Database: miEAA, miRTarBase mature

microRNAs (8):
- mmu-miR-329-3p
- mmu-miR-362-3p
- mmu-miR-466f-3p
- mmu-miR-466i-3p
- mmu-miR-466q
- mmu-miR-467f
- mmu-miR-669c-3p
- mmu-miR-8114
